Organism: Xenopus tropicalis
Source: Gene Ontology annotations
Aspect: biological process
Evidence codes: IBA biological aspect of ancestor

Genes annotated directly (1):
- pln (phospholamban): involved in, IBA

GO term: negative regulation of calcium ion import into sarcoplasmic reticulum
Any process that stops, prevents or reduces the frequency, rate or extent of calcium ion import into sarcoplasmic reticulum.
Identifier: GO:1902081
Synonyms: down regulation of calcium ion import into sarcoplasmic reticulum; down-regulation of calcium ion import into sarcoplasmic reticulum; downregulation of calcium ion import into sarcoplasmic reticulum
Parent terms: is a negative regulation of intracellular transport; is a negative regulation of calcium ion transport; is a regulation of calcium ion import into sarcoplasmic reticulum
Regulates: negatively regulates calcium ion import into sarcoplasmic reticulum
